Organism: Homo sapiens
Source: Harmonizome dataset HMDB Metabolites of Enzymes
Set type: metabolite
Association: protein-metabolite associations by manual literature curation
Measurement: association by literature curation

Genes (34):
- SLC27A1 (solute carrier family 27 member 1)
- MOGAT2 (monoacylglycerol O-acyltransferase 2)
- MTTP (microsomal triglyceride transfer protein)
- APOB (apolipoprotein B)
- PLB1 (phospholipase B1)
- LPL (lipoprotein lipase)
- LIPF (lipase F, gastric type)
- CES1 (carboxylesterase 1)
- APOA1 (apolipoprotein A1)
- DGAT1 (diacylglycerol O-acyltransferase 1)
- MOGAT1 (monoacylglycerol O-acyltransferase 1)
- DGAT2 (diacylglycerol O-acyltransferase 2)
- CD36 (CD36 molecule (CD36 blood group))
- MGLL (monoglyceride lipase)
- PNLIPRP1 (pancreatic lipase related protein 1)
- CPT1A (carnitine palmitoyltransferase 1A)
- LIPG (lipase G, endothelial type)
- CPT1B (carnitine palmitoyltransferase 1B)
- APOA5 (apolipoprotein A5)
- LIPE (lipase E, hormone sensitive type)
- MOGAT3 (monoacylglycerol O-acyltransferase 3)
- PNPLA4 (patatin like domain 4, phospholipase and triacylglycerol lipase)
- APOA4 (apolipoprotein A4)
- CEL (carboxyl ester lipase)
- CETP (cholesteryl ester transfer protein)
- LIPA (lipase A, lysosomal acid type)
- PNPLA3 (patatin like domain 3, 1-acylglycerol-3-phosphate O-acyltransferase)
- APOE (apolipoprotein E)
- P4HB (prolyl 4-hydroxylase subunit beta)
- PNLIP (pancreatic lipase)
- CPT2 (carnitine palmitoyltransferase 2)
- APOC3 (apolipoprotein C3)
- LIPC (lipase C, hepatic type)
- PNLIPRP2 (pancreatic lipase related protein 2 (gene/pseudogene))

Gene set: TG(16:1(9Z)/22:0/20:2n6)
Link: http://www.hmdb.ca/metabolites/HMDB48532
